Organism: Homo sapiens
Source: miEAA, miRPathDB GO Biological process mature

microRNAs (1):
- hsa-miR-22-3p

microRNA set: negative regulation of cell growth involved in cardiac muscle cell development
